Organism: Mus musculus
Source: PathWhiz, Enrichment Map gene sets
Note: members projected from human orthologs

Genes (25):
Drd1, Scn10a, Pcsk2, Oprm1, Slc6a2, Atp1b3, Scn1b, Cacna2d2, Cacna1a, Adra1a, Atp1b2, Atp1b1, Grin2a, Pomc, Htr1a, Cacnb1, Grin1, Slc6a3, Kcnd2, Chrnb2, Atp1a2, Slc6a4, Atp1a1, Atp1a3, Chrna4

Pathway: Levobupivacaine Action Pathway
Identifier: PW000403
